exosome (RNase complex)
Sus scrofa, Gene Ontology annotations

A ribonuclease complex that has 3-prime to 5-prime exoribonuclease activity and possibly endoribonuclease activity, producing 5-prime-phosphomonoesters. Participates in a multitude of cellular RNA processing and degradation events preventing nuclear export and/or translation of aberrant RNAs. Restricted to processing linear and circular single-stranded RNAs (ssRNA) only. RNAs with complex secondary structures may have to be unwound or pre-processed by co-factors prior to entering the complex, esp if the 3-prime end is structured.

Identifier: GO:0000178
Synonyms: exosome (ribonucleasease complex); exosome multienzyme ribonuclease complex
Parent terms: is a exoribonuclease complex; part of intracellular anatomical structure
Child terms with annotated genes: nuclear exosome (RNase complex) (13); cytoplasmic exosome (RNase complex) (11)
Aspect: cellular component
Evidence codes: IBA biological aspect of ancestor; IEA electronic annotation

Genes annotated directly (3):
- A0A287BJ29: part of, IBA
- C1D (C1D nuclear receptor corepressor): part of, IBA
- MTREX (Mtr4 exosome RNA helicase): colocalizes with, IEA

Genes annotated directly: part of, IEA (8):
EXOSC8, EXOSC1, EXOSC9, EXOSC6, DIS3L, EXOSC4, EXOSC3, EXOSC2

Further genes annotated to more specific terms (6):
CARHSP1, WDR74, NVL, EXOSC7, DIS3, EXOSC10
